Organism: Homo sapiens
Source: MSigDB 2026.2.Hs, GO biological process

Members (266):
ABL1, ACTB, ACTL6A, ACTL6B, ADAM17, ADAM8, AIRE, AMBRA1, ANXA1, AP3B1, ARID1A, ARID1B, ARID2, ASCL2, ATF2, ATP7A, BATF, BCL6, BMI1, BMP4, BRD2, BRD4, BRD7, BTNL3, BTNL8,
CAMK4, CBFB, CCL19, CCR2, CCR6, CCR7, CD1D, CD2, CD27, CD28, CD3D, CD3E, CD3G, CD4, CD46, CD69, CD74, CD80, CD86, CD8A, CDKN2A, CHD7, CLPTM1, CR1, CRACR2A,
CRTAM, CTLA4, CTSL, DLL4, DUSP10, ENTPD7, EOMES, EP300, FADD, FANCA, FOXJ1, FOXN1, FOXO3, FOXP1, FOXP3, GATA3, GLI2, GLI3, GPHRA, GPHRB, GPR183, GPR65, HLA-DRA, HLA-DRB1, HLA-G,
HMGB1, ICOS, ICOSLG, IFNA2, IFNB1, IFNL1, IHH, IKZF3, IL10, IL12B, IL12RB1, IL18, IL18R1, IL18RAP, IL1A, IL1B, IL2, IL21, IL23A, IL23R, IL27, IL2RA, IL2RG, IL36B, IL4,
IL4I1, IL6, IL6R, IL6ST, IL7, IL7R, IRF1, IRF4, ITK, JAG2, JAK1, JAK3, JUNB, KAT2A, KAT5, KAT7, KCNK18, KIT, KLHL25, KLRC1, KMT2A, LAG3, LCK, LEF1, LEP,
LEPR, LFNG, LGALS1, LIG4, LILRB2, LILRB4, LMBR1L, LOXL3, LY9, MALT1, MDK, MEN1, METTL14, METTL3, MIR21, MIR30B, MR1, MTOR, MYB, NCKAP1L, NFATC3, NFE2L2, NFKBID, NFKBIZ, NHEJ1,
NKAP, NLRP3, OPA1, PBRM1, PCK1, PDP2, PHF10, PIK3CD, PIK3R1, PIK3R2, PIK3R3, PIK3R6, PNP, PRDM1, PRDM16, PRELID1, PRKCZ, PRR7, PSG9, PSMA1, PSMA2, PSMA3, PSMA4, PSMA5, PSMA6,
PSMA7, PSMB1, PSMB10, PSMB11, PSMB2, PSMB3, PSMB4, PSMB8, PSMB9, PTCRA, PTGER4, PTPN2, PTPN22, PTPRC, RABL3, RAG1, RAG2, RARA, RASGRP1, RC3H1, RC3H2, RHOA, RHOH, RIPK3, RORA,
RORC, RSAD2, RUNX1, RUNX3, SART1, SCART1, SEMA4A, SH3RF1, SHH, SLAMF6, SLC4A2, SMAD7, SMARCA2, SMARCA4, SMARCB1, SMARCC1, SMARCC2, SMARCD1, SMARCD2, SMARCD3, SMARCE1, SOCS1, SOCS3, SOCS5, SOD1,
SOX12, SOX13, SOX4, SPI1, SPINK5, SPN, STAT3, STAT4, STAT5A, TBK1, TBX21, TCF7, TESPA1, TGFB1, TGFBR2, THEMIS, TMEM131L, TMEM98, TNFSF18, TNFSF4, TNFSF8, TNFSF9, TOX, TRAF3IP2, USP44,
VNN1, VSIR, XBP1, ZAP70, ZBTB1, ZBTB16, ZBTB35, ZBTB46, ZBTB7B, ZC3H12A, ZC3H8, ZFP36L1, ZFP36L2, ZFPM1, ZMIZ1, ZNF683

Gene set: GOBP_T_CELL_DIFFERENTIATION
T cell differentiation
Exact source: GO:0030217
